# abnormal hepatic portal vein thrombosis

Organism: Mus musculus
Source: Mouse Genome Informatics, Mammalian Phenotype annotations of single-gene genotypes

any anomaly in the formation or presence of thrombi inside the hepatic portal vein and/or its tributaries, which include the splenic vein and the superior and inferior mesenteric veins

Genes whose perturbation gives this phenotype (1):
- Cfh (complement component factor h): Cfh<tm1.1Song>/Cfh<tm1.1Song> PMID:28057640

Identifier: MP:0031159
Synonyms: blood clot in hepatic portal vein
Parent terms: is a abnormal venous thrombosis
